Organism: Rattus norvegicus
Source: Reactome, Enrichment Map gene sets
Note: members projected from human orthologs

Genes (1):
- Pmaip1 (phorbol-12-myristate-13-acetate-induced protein 1)

Pathway: Activation of NOXA and translocation to mitochondria
Identifier: R-RNO-111448.1
